# mesenchymal cell proliferation involved in ureter development

Organism: Homo sapiens
Source: miEAA, miRPathDB GO Biological process mature

microRNAs (1):
- hsa-miR-324-3p
